# larval ventral VUM motor neuron of abdominal 2 neuromere

Organism: Drosophila melanogaster
Source: FlyBase phenotype annotations (phenotypic class, or the anatomical structure affected)

Larval ventral VUM motor neuron with its soma in the abdominal 2 neuromere. It forms type II synapses to a muscle cell of abdominal 2 ventral oblique muscle 2 and a muscle cell of abdominal 2 ventral oblique muscle 6 and a muscle cell of abdominal 2 ventral longitudinal muscle 1 and a muscle cell of abdominal 2 ventral oblique muscle 4 and a muscle cell of abdominal 2 ventral oblique muscle 5 and a muscle cell of abdominal 2 ventral longitudinal muscle 2 and a muscle cell of abdominal 2 ventral oblique muscle 1.

Genes whose perturbation gives this phenotype (3):
- oc (ocelliless): oc<9> PMID:1997208
- sli (slit): sli<2> PMID:1997208
- sim (single-minded): sim<2> PMID:1997208

Identifier: FBbt:00002249
Synonyms: A2 MNSNb/d-II; A2 ventral VUM MN; abdominal 2 MNSNb/d-II; abdominal 2 ventral VUM MN; abdominal 2 ventral VUM motor neuron; abdominal 2 VUM2 neuron
Parent terms: is a larval abdominal 2 neuron; is a larval A1-7-innervating ventral VUM motor neuron
